Set: kcnj6
Organism: Homo sapiens
Source: Harmonizome dataset GeneRIF Biological Term Annotations
Set type: biological term
Association: gene-biological term associations from literature-supported statements describing functions of genes
Measurement: association by literature curation
potassium channel, inwardly rectifying subfamily J, member 6. This gene encodes a member of the G protein-coupled inwardly-rectifying potassium channel family of inward rectifier potassium channels. This type of potassium channel allows a greater flow of potassium into the cell than out of it. These proteins modulate many physiological processes, including heart rate in cardiac cells and circuit activity in neuronal cells, through G-protein coupled receptor stimulation. Mutations in this gene are associated with Keppen-Lubinsky Syndrome, a rare condition characterized by severe developmental delay, facial dysmorphism, and intellectual disability. [provided by RefSeq, Apr 2015] (NCBI Entrez Gene Database, 3763)

Genes (2):
- CREB1 (cAMP responsive element binding protein 1)
- KCNJ6 (potassium inwardly rectifying channel subfamily J member 6)
